# adult antennal lobe projection neuron VM2 adPN

Organism: Drosophila melanogaster
Source: FlyBase phenotype annotations (phenotypic class, or the anatomical structure affected)

Adult uniglomerular antennal lobe projection neuron from the ad neuroblast (ALad1) lineage with dendrites that mainly innervate antennal lobe glomerulus VM2. This is the tenth cell type to be generated post-embryonically by neuroblast ALad1 (Yu et al., 2010). The axons of these neurons innervate a small area at the dorsoposterior edge of the lateral horn. There are around two of these per hemisphere, they fasciculate with the medial antennal lobe tract and they are cholinergic (Yu et al., 2010; Bates et al., 2020).

Genes whose perturbation gives this phenotype (4):
- acj6 (abnormal chemosensory jump 6): acj6<6> (somatic clone) PMID:17276922
- ems (empty spiracles): ems<3> (somatic clone) PMID:18550709
- nub (nubbin): nub<2> PMID:17220884
- tup (tailup): tup<isl-1> (somatic clone) PMID:17276922; tup<1> PMID:17276922

Identifier: FBbt:00067359
Synonyms: iACT (VM2); mALT (VM2); mAPT (VM2); VM2 adPN; VM2_adPN
Parent terms: is a secondary neuron; is a antennal lobe projection neuron to mushroom body; is a adult antennal lobe projection neuron to lateral horn; is a adult cholinergic neuron; is a adult antennal lobe projection neuron VM2; is a adult uniglomerular antennal lobe projection neuron adPN
